clathrin-cargo adaptor activity
Macaca mulatta, Gene Ontology annotations

Bringing together a cargo protein with clathrin, responsible for the formation of endocytic vesicles.

Identifier: GO:0035615
Synonyms: clathrin adaptor activity; clathrin-associated adaptor activity
Parent terms: is a cargo adaptor activity
Aspect: molecular function
Evidence codes: IBA biological aspect of ancestor; IEA electronic annotation

Genes annotated directly (6):
- AP2B1 (adaptor related protein complex 2 subunit beta 1): contributes to, IEA
- AP2A1 (adaptor related protein complex 2 subunit alpha 1): enables, IEA; IBA | contributes to, IEA
- AP2M1 (adaptor related protein complex 2 subunit mu 1): enables, IBA | contributes to, IEA
- DAB2 (DAB adaptor protein 2): enables, IBA; IEA
- AP2A2 (adaptor related protein complex 2 subunit alpha 2): enables, IEA; IBA | contributes to, IEA
- AP1M2 (adaptor related protein complex 1 subunit mu 2): enables, IBA; IEA

Genes annotated directly: enables, IEA (6):
- AP1S3 (adaptor related protein complex 1 subunit sigma 3)
- HIP1R (huntingtin interacting protein 1 related)
- AP1S2 (adaptor related protein complex 1 subunit sigma 2)
- AP1S1 (adaptor related protein complex 1 subunit sigma 1)
- LDLRAP1 (low density lipoprotein receptor adaptor protein 1)
- AP2S1 (adaptor related protein complex 2 subunit sigma 1)

Genes annotated directly: enables, IBA (7):
AP4M1, STON2, AP3M2, AP3M1, AP1G1, AP1M1, AP1G2
